# Second metatarsal posteriorly placed

Organism: Homo sapiens
Source: Human Phenotype Ontology gene annotations

Genes with this phenotype in their diseases (1):
- ERCC6 (ERCC excision repair 6, chromatin remodeling factor): cerebrooculofacioskeletal syndrome 1 (OMIM:214150)

Identifier: HP:0008125
Parent terms: is a Abnormal metatarsal morphology
